Organism: Homo sapiens
Source: Harmonizome dataset DrugBank Drug Targets
Set type: drug
Association: protein-drug associations by manual literature curation
Measurement: association by literature curation

Genes (11):
- ASIC1 (acid sensing ion channel subunit 1)
- ASIC2 (acid sensing ion channel subunit 2)
- PLAU (plasminogen activator, urokinase)
- SCNN1A (sodium channel epithelial 1 subunit alpha)
- SCNN1B (sodium channel epithelial 1 subunit beta)
- SCNN1D (sodium channel epithelial 1 subunit delta)
- SCNN1G (sodium channel epithelial 1 subunit gamma)
- SLC22A1 (solute carrier family 22 member 1)
- SLC22A2 (solute carrier family 22 member 2)
- SLC22A4 (solute carrier family 22 member 4)
- SLC9A1 (solute carrier family 9 member A1)

Set: Amiloride
A monocarboxylic acid amide that is N-carbamimidoylpyrazine-2-carboxamide substituted by amino groups at positions 3 and 5 and a chloro group at position 6. (Chemical Entities of Biological Interest Ontology, CHEBI_2639)
Link: http://www.drugbank.ca/drugs/DB00594
